Compound: GW282974X
Species: Homo sapiens
Database: Probes & Drugs

Targets (34):
- KCNK9 (potassium two pore domain channel subfamily K member 9): cellular pActivity 4.3
- ERBB2 (erb-b2 receptor tyrosine kinase 2): inhibitor; biochemical pActivity 7.01; cellular pActivity 7.48
- BLM (BLM RecQ like helicase): biochemical pActivity 5.95
- CHRM1 (cholinergic receptor muscarinic 1): biochemical pActivity 4.72
- CYP1A2 (cytochrome P450 family 1 subfamily A member 2): biochemical pActivity 5.1
- KMT2A (lysine methyltransferase 2A): biochemical pActivity 4.72
- GMNN (geminin DNA replication inhibitor): biochemical pActivity 5.5
- CYP3A4 (cytochrome P450 family 3 subfamily A member 4): biochemical pActivity 5.3
- MEN1 (menin 1): biochemical pActivity 4.72
- APEX1 (apurinic/apyrimidinic endodeoxyribonuclease 1): biochemical pActivity 4.55
- NFKB1 (nuclear factor kappa B subunit 1): biochemical pActivity 5.1
- CYP2D6 (cytochrome P450 family 2 subfamily D member 6 (gene/pseudogene)): biochemical pActivity 4.5
- LMNA (lamin A/C): biochemical pActivity 8.35
- MAPK1 (mitogen-activated protein kinase 1): biochemical pActivity 5.18
- MAP2K2 (mitogen-activated protein kinase kinase 2): biochemical pActivity 5.01
- MAPT (microtubule associated protein tau): biochemical pActivity 5.12
- RAF1 (Raf-1 proto-oncogene, serine/threonine kinase): biochemical pActivity 4.43
- ERBB4 (erb-b2 receptor tyrosine kinase 4): inhibitor; biochemical pActivity 7.7
- MAP2K1 (mitogen-activated protein kinase kinase 1): biochemical pActivity 5.01
- THPO (thrombopoietin): biochemical pActivity 5.0
- HIF1A (hypoxia inducible factor 1 subunit alpha): biochemical pActivity 6.1
- NPSR1 (neuropeptide S receptor 1): biochemical pActivity 5.0
- MAP2K5 (mitogen-activated protein kinase kinase 5): inhibitor; biochemical pActivity 5.83
- ALDH1A1 (aldehyde dehydrogenase 1 family member A1): biochemical pActivity 4.45
- SHMT2 (serine hydroxymethyltransferase 2): biochemical pActivity 5.61
- PMP22 (peripheral myelin protein 22): biochemical pActivity 4.47
- EGFR (epidermal growth factor receptor): inhibitor; biochemical pActivity 8.1
- RIPK2 (receptor interacting serine/threonine kinase 2): inhibitor; biochemical pActivity 6.0
- HPGD (15-hydroxyprostaglandin dehydrogenase): biochemical pActivity 4.9
- CYP2C19 (cytochrome P450 family 2 subfamily C member 19): biochemical pActivity 4.6
- ALOX15 (arachidonate 15-lipoxygenase): biochemical pActivity 4.6
- NFO: biochemical pActivity 4.7
- MTOR (mechanistic target of rapamycin kinase): cellular pActivity 4.58
- CYP2C9 (cytochrome P450 family 2 subfamily C member 9): biochemical pActivity 4.9
